CLASRP (CLK4 associating serine/arginine rich protein)
Homo sapiens, RegNetwork

Targets (4):
ATXN1, CLK4, RHOXF2, SMAD3
